Relations of Homo sapiens BMT2 in curated interaction databases, through Pathway Commons

BMT2 interacts with ACAD11 (IntAct/BioGRID) [PMID 28514442, 33961781]; CAMK1 (BioGRID) [PMID 33961781]; CSNK1E (IntAct/BioGRID) [PMID 28514442, 33961781]; DEPDC5 (IntAct/BioGRID) [PMID 28514442, 33961781]; DISC1 (IntAct) [PMID 31413325]; GRN (IntAct/BioGRID) [PMID 28514442, 33961781]; ITFG2 (IntAct/BioGRID) [PMID 28514442, 33961781]; KICS2 (IntAct/BioGRID) [PMID 28514442, 33961781]; KPTN (IntAct/BioGRID) [PMID 28514442, 33961781]; MIF4GD (IntAct/BioGRID) [PMID 28514442]; NPRL2 (IntAct/BioGRID) [PMID 28514442, 33961781]; NPRL3 (IntAct/BioGRID) [PMID 28514442, 33961781]; OGA (IntAct/BioGRID) [PMID 28514442, 33961781]; PER1 (IntAct/BioGRID) [PMID 28514442, 33961781]; POLR2A (IntAct/BioGRID) [PMID 28514442]; PRKAA1 (BioGRID) [PMID 33961781]; REN (IntAct/BioGRID) [PMID 28514442, 33961781]; SHMT1 (IntAct/BioGRID) [PMID 28514442, 33961781]; SZT2 (IntAct/BioGRID) [PMID 28514442, 33961781]; TGFBRAP1 (IntAct/BioGRID) [PMID 28514442, 33961781]; TMOD1 (BioGRID) [PMID 33961781]; TSR3 (IntAct/BioGRID) [PMID 28514442, 33961781]; VPS11 (IntAct/BioGRID) [PMID 28514442].